Set: CALU-6
Species: Homo sapiens
Database: Harmonizome dataset COSMIC Cell Line Gene CNV Profiles
Set type: cell line
Association: gene-cell line associations by copy number variation of gene across cell lines
Measurement: copy number variation by microarray

High copy number (195):
WDFY2, RNASEH2B, DLEU7-AS1, SERPINE3, MIR5693, HNRNPA1L2, UTP14C, CKAP2, TMEM272, THSD1, INTS6, ALG11, VPS36, NEK5, NEK3, RNASEH2B-AS1, MRPS31P5, MIR4703, DHRS12, C13orf42, TPTE2P3, SUGT1, GUCY1B2, ATP7B, CCDC70,
FAM124A, DLEU7, DAOA-AS1, LINC00343, DAOA, COMMD7, LOC149950, C20orf203, SLC13A2, ZNF235, ALDOC, ZNF285, MIR623, SPAG5, PIGS, FKSG29, RSKR, FOXN1, UNC119, MIR4306, SPAG5-AS1, DNAJC3, CLDN10, ABCC4, DZIP1,
UGGT2, CCM2L, TTLL9, PDRG1, XKR7, SOX21, TM9SF2, ASXL1, KIF3B, PLAGL2, HCK, FOXS1, TM9SF4, DUSP15, TSPYL3, POFUT1, MYLK2, GPC5-AS1, TPX2, LINC00410, ID1, REM1, MIR3193, DEFB121, DEFB124,
DEFB119, DEFB123, HM13, BCL2L1, DEFB116, DEFB115, DEFB118, HM13-AS1, LINC00028, COX4I2, DEFB122, LINC00379, MIR19B1, MIR17HG, GPC5, DLEU1, ARL11, KPNA3, EBPL, DLEU2, CTAGE10P, OLFM4, MIR3613, MIR16-1, TRIM13,
SPRYD7, KCNRG, ST13P4, CNMD, PCDH8, MIR759, RAP2A, MBNL2, FGF14-AS2, FGF14-IT1, FARP1, RNF113B, IPO5, STK24, MIR3170, OXGR1, LINC00359, FGF14, DOCK9, SLC15A1, GPR18, CLYBL, UBAC2, GPR183, MIR548AN,
UBAC2-AS1, GPC6-AS2, CLDN10-AS1, HS6ST3, TGDS, GPR180, DCT, LINC00559, MIR622, GPC6, ALG10, FGD4, RESF1, RNU6-78P, H3-5, DENND5B-AS1, ETFBKMT, SYT10, DNM1L, PKP2, AMN1, YARS2, BICD1, DENND5B, DDX11-AS1,
TSPAN11, DDX11, LINC00941, OVOS2P, SINHCAF, FLJ13224, TMTC1, SNORA75, OVCH1, FAR2, CAPRIN2, IPO8, OVCH1-AS1, ERGIC2, KLHL42, MRPS35, REP15, CCDC91, MANSC4, PTHLH, PPFIBP1, SMCO2, BMAL2, TM7SF3, C12orf71,
FGFR1OP2, MED21, BHLHE41, INTS13, STK38L, MIR920, RASSF8-AS1, RASSF8, MIR4302, SSPN, ITPR2, LINC00477, SOX5, LINC02909, BCAT1, IRAG2, ETFRF1, DNAI7, KRAS, SNORD112

Low copy number (23):
LOC728323, ZNF479, RHD, MIR3156-3, SAMSN1, USP25, MIRLET7C, POTED, MIR125B2, MIR99A, HSPA13, ABCC13, ANKRD20A11P, RBM11, NSFP1, SAMSN1-AS1, LOC388813, LIPI, NRIP1, SNORD74, ARL17A, FFAR3, BTNL3
